poly(ADP-ribose) glycohydrolase activity
Macaca mulatta, Gene Ontology annotations

Catalysis of the hydrolysis of poly(ADP-ribose) at glycosidic (1''-2') linkage of ribose-ribose bond to produce free ADP-ribose.

Identifier: GO:0004649
Parent terms: is a hydrolase activity, hydrolyzing O-glycosyl compounds
Aspect: molecular function
Evidence codes: IBA biological aspect of ancestor; IEA electronic annotation

Genes annotated directly (2):
- PARG (poly(ADP-ribose) glycohydrolase): enables, IEA; IBA
- ADPRS (ADP-ribosylserine hydrolase): enables, IEA; IBA
